Relations of Homo sapiens DEFB103A in curated interaction databases, through Pathway Commons

DEFB103A interacts with AQP6 (IntAct/BioGRID) [PMID 32296183]; B3GALT5 (IntAct/BioGRID) [PMID 32296183]; CCR6 (HPRD) [PMID 11714836]; EBP (IntAct/BioGRID) [PMID 32296183]; ERGIC3 (IntAct/BioGRID) [PMID 32296183]; ODF4 (IntAct/BioGRID) [PMID 32296183]; SCN3B (IntAct/BioGRID) [PMID 32296183]; SPATA31A7 (IntAct/BioGRID) [PMID 32296183]; SSMEM1 (IntAct/BioGRID) [PMID 32296183]; TMEM14B (IntAct/BioGRID) [PMID 32296183]; TMEM31 (BioGRID) [PMID 32296183]; TMPRSS2 (IntAct/BioGRID) [PMID 32296183].